Organism: Macaca mulatta
Source: Gene Ontology annotations
Aspect: molecular function
Evidence codes: IBA biological aspect of ancestor

Genes annotated directly: enables, IBA (5):
- SMARCA1 (SWI/SNF related, matrix associated, actin dependent regulator of chromatin, subfamily a, member 1)
- SMARCA2 (SWI/SNF related, matrix associated, actin dependent regulator of chromatin, subfamily a, member 2)
- SMARCA4 (SWI/SNF related, matrix associated, actin dependent regulator of chromatin, subfamily a, member 4)
- SMARCA5 (SWI/SNF related, matrix associated, actin dependent regulator of chromatin, subfamily a, member 5)
- SMARCAD1 (SWI/SNF-related, matrix-associated actin-dependent regulator of chromatin, subfamily a, containing DEAD/H box 1)

GO term: nucleosome array spacer activity
A histone octamer slider activity that spaces nucleosomes along chromosomal DNA. This activity is involved in assembling chromatin in uniform nucleosome arrays to regulate transcription by RNA polymerases I, II, and III, as well as DNA replication, recombination and repair.
Identifier: GO:0140750
Synonyms: nucleosome array spacing activity
Parent terms: is a histone octamer slider activity
